Organism: Homo sapiens
Source: TFLink, small- and large-scale evidence (part 1 of 5)

Targets (15422):
A1BG, A2M, A3GALT2, A4GALT, AAAS, AACS, AADACL2, AADACL4, AADAT, AAGAB, AAK1, AAMDC, AAMP, AANAT, AAR2, AARD, AARS1, AARS2, AARSD1, AASDHPPT, AASS, AATF, ABAT, ABCA1, ABCA12,
ABCA13, ABCA2, ABCA3, ABCA4, ABCA5, ABCA6, ABCA7, ABCA8, ABCA9, ABCB1, ABCB10, ABCB11, ABCB4, ABCB6, ABCB8, ABCB9, ABCC1, ABCC10, ABCC11, ABCC12, ABCC2, ABCC3, ABCC4, ABCC5, ABCC6,
ABCC8, ABCC9, ABCD1, ABCD2, ABCD3, ABCD4, ABCE1, ABCF1, ABCF2, ABCF3, ABCG1, ABCG2, ABCG4, ABCG5, ABHD1, ABHD10, ABHD11, ABHD12, ABHD13, ABHD14A, ABHD14A-ACY1, ABHD14B, ABHD15, ABHD16A, ABHD16B,
ABHD17A, ABHD17B, ABHD17C, ABHD18, ABHD2, ABHD3, ABHD4, ABHD5, ABHD6, ABHD8, ABI1, ABI2, ABI3, ABITRAM, ABL1, ABL2, ABLIM1, ABLIM2, ABLIM3, ABR, ABRACL, ABRAXAS1, ABRAXAS2, ABT1, ABTB1,
ABTB2, ABTB3, ACAA1, ACAA2, ACACA, ACACB, ACAD11, ACAD8, ACAD9, ACADL, ACADM, ACADSB, ACADVL, ACAN, ACAP1, ACAP2, ACAP3, ACAT1, ACAT2, ACBD3, ACBD4, ACBD5, ACBD6, ACBD7, ACCS,
ACCSL, ACD, ACE, ACER2, ACER3, ACHE, ACIN1, ACKR1, ACKR2, ACKR3, ACKR5, ACLY, ACMSD, ACO1, ACO2, ACOT11, ACOT12, ACOT13, ACOT2, ACOT7, ACOT8, ACOT9, ACOX1, ACOX2, ACOX3,
ACOXL, ACP1, ACP2, ACP5, ACP6, ACRBP, ACSBG1, ACSBG2, ACSF2, ACSF3, ACSL1, ACSL3, ACSL4, ACSL5, ACSL6, ACSM1, ACSM2A, ACSM5, ACSS1, ACSS2, ACSS3, ACTA1, ACTA2, ACTB, ACTBL2,
ACTG1, ACTL6A, ACTL6B, ACTL7B, ACTL8, ACTL9, ACTMAP, ACTN1, ACTN2, ACTN3, ACTN4, ACTR10, ACTR1A, ACTR1B, ACTR2, ACTR3, ACTR3B, ACTR3C, ACTR5, ACTR6, ACTR8, ACTRT1, ACTRT2, ACVR1, ACVR1B,
ACVR1C, ACVR2A, ACVR2B, ACVRL1, ACY1, ACYP1, ACYP2, ADA, ADA2, ADAD2, ADAM10, ADAM11, ADAM15, ADAM17, ADAM19, ADAM22, ADAM23, ADAM28, ADAM29, ADAM32, ADAM33, ADAM8, ADAM9, ADAMTS1, ADAMTS10,
ADAMTS12, ADAMTS13, ADAMTS14, ADAMTS15, ADAMTS16, ADAMTS17, ADAMTS18, ADAMTS19, ADAMTS2, ADAMTS20, ADAMTS3, ADAMTS4, ADAMTS5, ADAMTS6, ADAMTS7, ADAMTS8, ADAMTS9, ADAMTSL2, ADAMTSL3, ADAMTSL4, ADAMTSL5, ADAP1, ADAP2, ADAR, ADARB1,
ADARB2, ADAT1, ADAT2, ADAT3, ADCK1, ADCK2, ADCK5, ADCY1, ADCY10, ADCY2, ADCY3, ADCY4, ADCY5, ADCY6, ADCY7, ADCY8, ADCY9, ADCYAP1, ADCYAP1R1, ADD1, ADD2, ADD3, ADGB, ADGRA1, ADGRA2,
ADGRA3, ADGRB1, ADGRB2, ADGRB3, ADGRD1, ADGRD2, ADGRE3, ADGRE5, ADGRF1, ADGRF3, ADGRF5, ADGRG1, ADGRG3, ADGRG4, ADGRG5, ADGRG6, ADGRG7, ADGRL1, ADGRL2, ADGRL3, ADGRV1, ADH1B, ADH5, ADHFE1, ADI1,
ADIG, ADIPOR2, ADIRF, ADISSP, ADK, ADM, ADM2, ADNP, ADNP2, ADO, ADORA1, ADORA2A, ADORA2B, ADPGK, ADPRH, ADPRHL1, ADPRM, ADPRS, ADRA1A, ADRA1B, ADRA1D, ADRA2A, ADRA2B, ADRA2C, ADRB1,
ADRB2, ADRB3, ADRM1, ADSL, ADSS1, ADSS2, ADTRP, AEBP1, AEBP2, AEN, AFAP1, AFAP1L1, AFAP1L2, AFDN, AFF1, AFF2, AFF3, AFF4, AFG1L, AFG2A, AFG2B, AFG3L2, AFM, AFMID, AFTPH,
AGA, AGAP1, AGAP2, AGAP3, AGBL1, AGBL2, AGBL3, AGBL4, AGBL5, AGER, AGFG1, AGFG2, AGGF1, AGK, AGL, AGMO, AGO1, AGO2, AGO3, AGPAT1, AGPAT2, AGPAT3, AGPAT4, AGPAT5, AGPS,
AGR3, AGRN, AGRP, AGT, AGTPBP1, AGTRAP, AGXT, AGXT2, AHCTF1, AHCY, AHCYL1, AHCYL2, AHDC1, AHI1, AHNAK, AHNAK2, AHR, AHRR, AHSA1, AHSA2P, AHSG, AHSP, AIDA, AIF1L, AIFM1,
AIFM2, AIFM3, AIG1, AIP, AIPL1, AIRE, AIRIM, AJAP1, AJM1, AJUBA, AK1, AK2, AK3, AK4, AK5, AK6, AK7, AK8, AK9, AKAIN1, AKAP1, AKAP10, AKAP11, AKAP12, AKAP13,
AKAP17A, AKAP19, AKAP3, AKAP5, AKAP6, AKAP7, AKAP8, AKAP8L, AKAP9, AKIP1, AKIRIN1, AKIRIN2, AKNA, AKNAD1, AKR1A1, AKR1B1, AKR1B10, AKR1C3, AKR1D1, AKR7A2, AKR7L, AKT1, AKT1S1, AKT2, AKT3,
AKTIP, ALAD, ALAS1, ALB, ALCAM, ALDH16A1, ALDH18A1, ALDH1A1, ALDH1A2, ALDH1A3, ALDH1B1, ALDH2, ALDH3A1, ALDH3A2, ALDH3B1, ALDH3B2, ALDH4A1, ALDH5A1, ALDH6A1, ALDH7A1, ALDH8A1, ALDH9A1, ALDOA, ALDOC, ALG1,
ALG10, ALG10B, ALG11, ALG12, ALG13, ALG14, ALG1L1P, ALG2, ALG3, ALG5, ALG6, ALG8, ALG9, ALK, ALKAL1, ALKAL2, ALKBH1, ALKBH2, ALKBH3, ALKBH4, ALKBH5, ALKBH6, ALKBH7, ALKBH8, ALLC,
ALMS1, ALOX12, ALOX5, ALOX5AP, ALOXE3, ALPK1, ALPK2, ALPK3, ALPL, ALS2, ALS2CL, ALX1, ALX3, ALX4, ALYREF, AMACR, AMBP, AMBRA1, AMD1, AMDHD1, AMDHD2, AMER1, AMER2, AMER3, AMFR,
AMH, AMHR2, AMIGO1, AMIGO2, AMMECR1, AMMECR1L, AMN, AMN1, AMOT, AMOTL1, AMOTL2, AMPD2, AMPD3, AMPH, AMZ1, AMZ2, ANAPC1, ANAPC10, ANAPC11, ANAPC13, ANAPC15, ANAPC16, ANAPC2, ANAPC4, ANAPC5,
ANAPC7, ANG, ANGEL1, ANGEL2, ANGPT1, ANGPT2, ANGPT4, ANGPTL1, ANGPTL4, ANGPTL6, ANK1, ANK2, ANK3, ANKDD1B, ANKEF1, ANKFN1, ANKFY1, ANKH, ANKHD1, ANKHD1-EIF4EBP3, ANKIB1, ANKK1, ANKLE1, ANKLE2, ANKMY1,
ANKMY2, ANKRA2, ANKRD1, ANKRD10, ANKRD11, ANKRD12, ANKRD13A, ANKRD13B, ANKRD13C, ANKRD13C-DT, ANKRD13D, ANKRD16, ANKRD17, ANKRD18B, ANKRD2, ANKRD23, ANKRD24, ANKRD26, ANKRD27, ANKRD28, ANKRD29, ANKRD30B, ANKRD30BL, ANKRD31, ANKRD33,
ANKRD33B, ANKRD34A, ANKRD35, ANKRD36, ANKRD37, ANKRD39, ANKRD40, ANKRD42, ANKRD44, ANKRD45, ANKRD46, ANKRD49, ANKRD50, ANKRD52, ANKRD53, ANKRD54, ANKRD6, ANKRD60, ANKRD62, ANKRD63, ANKRD7, ANKRD9, ANKS1A, ANKS1B, ANKS3,
ANKS6, ANKUB1, ANKZF1, ANLN, ANO1, ANO10, ANO2, ANO3, ANO4, ANO5, ANO6, ANO7, ANO8, ANO9, ANP32A, ANP32B, ANP32E, ANPEP, ANTKMT, ANTXR1, ANTXR2, ANTXRL, ANXA1, ANXA10, ANXA11,
ANXA2, ANXA2R, ANXA3, ANXA4, ANXA5, ANXA6, ANXA7, ANXA8L1, ANXA9, AOAH, AOC1, AOC2, AOC3, AOPEP, AOX1, AP1AR, AP1B1, AP1G1, AP1M1, AP1M2, AP1S1, AP1S2, AP1S3, AP2A1, AP2A2,
AP2B1, AP2M1, AP2S1, AP3B1, AP3B2, AP3D1, AP3M1, AP3M2, AP3S1, AP3S2, AP4B1, AP4E1, AP4M1, AP4S1, AP5B1, AP5M1, AP5S1, AP5Z1, APAF1, APBA1, APBA2, APBA3, APBB1, APBB1IP, APBB2,
APBB3, APC, APC2, APCDD1, APCDD1L, APCS, APEH, APEX1, APEX2, APH1A, APH1B, API5, APIP, APLF, APLN, APLNR, APLP1, APLP2, APMAP, APOA1, APOA2, APOA4, APOA5, APOB, APOBEC1,
APOBEC3A, APOBEC3B, APOBEC3C, APOBEC3D, APOBEC3G, APOBEC3H, APOBR, APOC1, APOC2, APOC3, APOC4, APOD, APOE, APOF, APOL2, APOL3, APOL5, APOL6, APOLD1, APOM, APOO, APP, APPBP2, APPL1, APPL2,
APRT, APTX, AQP1, AQP10, AQP11, AQP12A, AQP3, AQP4, AQP5, AQP6, AQP7, AQP9, AQR, AR, ARAF, ARAP1, ARAP2, ARAP3, ARB2A, ARC, ARCN1, AREG, AREL1, ARF1, ARF3,
ARF4, ARF5, ARF6, ARFGAP1, ARFGAP2, ARFGAP3, ARFGEF1, ARFGEF2, ARFGEF3, ARFIP1, ARFIP2, ARFRP1, ARG1, ARG2, ARGLU1, ARHGAP1, ARHGAP10, ARHGAP11A, ARHGAP11B, ARHGAP12, ARHGAP15, ARHGAP17, ARHGAP18, ARHGAP19, ARHGAP20,
ARHGAP21, ARHGAP22, ARHGAP23, ARHGAP24, ARHGAP25, ARHGAP26, ARHGAP27, ARHGAP28, ARHGAP29, ARHGAP30, ARHGAP31, ARHGAP32, ARHGAP33, ARHGAP35, ARHGAP36, ARHGAP39, ARHGAP4, ARHGAP40, ARHGAP42, ARHGAP44, ARHGAP45, ARHGAP5, ARHGAP6, ARHGAP8, ARHGAP9,
ARHGDIA, ARHGDIB, ARHGDIG, ARHGEF1, ARHGEF10, ARHGEF10L, ARHGEF11, ARHGEF12, ARHGEF15, ARHGEF16, ARHGEF17, ARHGEF18, ARHGEF19, ARHGEF2, ARHGEF25, ARHGEF26, ARHGEF28, ARHGEF3, ARHGEF33, ARHGEF37, ARHGEF38, ARHGEF39, ARHGEF4, ARHGEF40, ARHGEF6,
ARHGEF7, ARHGEF9, ARID1A, ARID1B, ARID2, ARID3A, ARID3B, ARID3C, ARID4A, ARID4B, ARID5A, ARID5B, ARIH1, ARIH2, ARIH2OS, ARK2C, ARK2N, ARL1, ARL10, ARL11, ARL13B, ARL14EP, ARL14EPL, ARL15, ARL16,
ARL17A, ARL2, ARL2-SNX15, ARL2BP, ARL3, ARL4A, ARL4C, ARL5A, ARL5B, ARL5C, ARL6, ARL6IP1, ARL6IP4, ARL6IP5, ARL6IP6, ARL8A, ARL8B, ARMC10, ARMC2, ARMC3, ARMC5, ARMC6, ARMC7, ARMC9, ARMCX3,
ARMCX6, ARMH1, ARMH2, ARMH3, ARMH4, ARNT, ARNT2, ARPC1A, ARPC1B, ARPC2, ARPC3, ARPC4, ARPC4-TTLL3, ARPC5, ARPC5L, ARPIN, ARPP19, ARPP21, ARR3, ARRB1, ARRB2, ARRDC1, ARRDC2, ARRDC3, ARRDC4,
ARSA, ARSB, ARSD, ARSF, ARSG, ARSI, ARSJ, ARSK, ART1, ART3, ART4, ART5, ARTN, ARV1, ARVCF, ARX, ASAH1, ASAH2B, ASAP1, ASAP2, ASAP3, ASB1, ASB10, ASB13, ASB18,
ASB2, ASB3, ASB6, ASB7, ASB8, ASB9, ASCC1, ASCC2, ASCC3, ASCL1, ASCL2, ASCL4, ASDURF, ASF1A, ASF1B, ASGR1, ASGR2, ASH1L, ASH2L, ASIC1, ASIC2, ASIC3, ASIC4, ASL, ASMTL,
ASNS, ASNSD1, ASPDH, ASPG, ASPH, ASPHD1, ASPHD2, ASPM, ASPNAT, ASPRV1, ASPSCR1, ASRGL1, ASS1, ASTE1, ASTL, ASTN1, ASTN2, ASXL1, ASXL2, ASXL3, ASZ1, ATAD1, ATAD2, ATAD2B, ATAD3A,
ATAD3B, ATAD3C, ATCAY, ATE1, ATF1, ATF2, ATF3, ATF4, ATF5, ATF6, ATF6B, ATF7, ATF7-NPFF, ATF7IP, ATF7IP2, ATG10, ATG101, ATG12, ATG13, ATG14, ATG16L1, ATG16L2, ATG2A, ATG2B, ATG3,
ATG4A, ATG4B, ATG4C, ATG4D, ATG5, ATG7, ATG9A, ATG9B, ATIC, ATL1, ATL2, ATL3, ATM, ATMIN, ATN1, ATOH1, ATOH7, ATOH8, ATOSB, ATOX1, ATP10A, ATP10B, ATP10D, ATP11A, ATP11B,
ATP11C, ATP12A, ATP13A1, ATP13A2, ATP13A3, ATP13A4, ATP1A1, ATP1A2, ATP1A3, ATP1B1, ATP1B2, ATP1B3, ATP23, ATP2A1, ATP2A2, ATP2A3, ATP2B1, ATP2B2, ATP2B3, ATP2B4, ATP2C1, ATP2C2, ATP4A, ATP5F1A, ATP5F1C,
ATP5F1D, ATP5F1E, ATP5IF1, ATP5MC1, ATP5MC3, ATP5ME, ATP5MF, ATP5MF-PTCD1, ATP5MG, ATP5MJ, ATP5MK, ATP5PB, ATP5PD, ATP5PF, ATP5PO, ATP6AP1, ATP6AP1L, ATP6V0A1, ATP6V0A2, ATP6V0A4, ATP6V0B, ATP6V0C, ATP6V0D1, ATP6V0E1, ATP6V0E2,
ATP6V1A, ATP6V1B1, ATP6V1B2, ATP6V1C1, ATP6V1C2, ATP6V1D, ATP6V1E1, ATP6V1E2, ATP6V1F, ATP6V1G1, ATP6V1G2, ATP6V1G2-DDX39B, ATP6V1G3, ATP6V1H, ATP7A, ATP7B, ATP8A1, ATP8A2, ATP8B1, ATP8B2, ATP8B3, ATP9A, ATP9B, ATPAF1, ATPAF2,
ATPSCKMT, ATR, ATRAID, ATRIP, ATRN, ATRNL1, ATXN1, ATXN10, ATXN1L, ATXN2, ATXN2L, ATXN3, ATXN7, ATXN7L1, ATXN7L2, ATXN7L3, ATXN7L3B, AUH, AUNIP, AUP1, AURKA, AURKAIP1, AURKB, AURKC, AUTS2,
AVIL, AVL9, AVP, AVPI1, AVPR1B, AVPR2, AXDND1, AXIN1, AXIN2, AXL, AZI2, AZIN1, AZIN2, AZU1, B2M, B3GALNT2, B3GALT4, B3GALT5, B3GALT6, B3GAT1, B3GAT2, B3GAT3, B3GLCT, B3GNT2, B3GNT3,
B3GNT4, B3GNT5, B3GNT6, B3GNT8, B3GNT9, B4GALNT1, B4GALNT2, B4GALNT3, B4GALNT4, B4GALT1, B4GALT2, B4GALT3, B4GALT4, B4GALT5, B4GALT6, B4GALT7, B4GAT1, B9D1, B9D2, BAALC, BABAM2, BACE1, BACE2, BACH1, BACH2,
BAD, BAG1, BAG2, BAG3, BAG4, BAG5, BAG6, BAHCC1, BAHD1, BAIAP2, BAIAP2L1, BAIAP2L2, BAIAP3, BAK1, BAMBI, BANF1, BANF2, BANK1, BANP, BAP1, BAP18, BARD1, BARHL1, BARHL2, BARX1,
BARX2, BASP1, BATF, BATF2, BATF3, BAX, BAZ1A, BAZ1B, BAZ2A, BAZ2B, BBC3, BBIP1, BBLN, BBOF1, BBOX1, BBS1, BBS10, BBS12, BBS2, BBS4, BBS5, BBS7, BBS9, BBX, BCAM,
BCAN, BCAP29, BCAP31, BCAR1, BCAR3, BCAS1, BCAS2, BCAS3, BCAS4, BCAT1, BCAT2, BCCIP, BCDIN3D, BCHE, BCKDHA, BCKDHB, BCKDK, BCL10, BCL11A, BCL11B, BCL2, BCL2A1, BCL2L1, BCL2L11, BCL2L12,
BCL2L13, BCL2L2, BCL3, BCL6, BCL6B, BCL7A, BCL7B, BCL7C, BCL9, BCL9L, BCLAF1, BCO1, BCOR, BCORL1, BCR, BCS1L, BDH1, BDKRB1, BDKRB2, BDNF, BDP1, BEAN1, BECN1, BEGAIN, BEND3,
BEND4, BEND5, BEND6, BEND7, BEST1, BEST2, BEST4, BET1L, BEX2, BEX4, BEX5, BFAR, BFSP1, BGN, BHLHA15, BHLHA9, BHLHE22, BHLHE23, BHLHE40, BHLHE41, BHMT, BHMT2, BICC1, BICD1, BICD2,
BICDL1, BICDL2, BICRA, BICRAL, BID, BIN1, BIN2, BIN3, BIRC5, BIRC6, BIRC7, BIRC8, BKGD, BLACE, BLCAP, BLK, BLM, BLMH, BLNK, BLOC1S1, BLOC1S2, BLOC1S3, BLOC1S4, BLOC1S5, BLOC1S5-TXNDC5,
BLOC1S6, BLTP1, BLTP2, BLTP3A, BLTP3B, BLVRA, BLVRB, BLZF1, BMAL1, BMAL2, BMERB1, BMF, BMI1, BMP1, BMP2K, BMP4, BMP5, BMP6, BMP7, BMP8A, BMP8B, BMPR1A, BMPR1B, BMPR2, BMS1,
BMX, BNC1, BNC2, BNIP1, BNIP2, BNIP3, BNIP3L, BNIP5, BNIPL, BOC, BOD1, BOD1L1, BOK, BOLA1, BOLA3, BOP1, BORA, BORCS5, BORCS6, BORCS7, BORCS7-ASMT, BORCS8, BPGM, BPHL, BPI,
BPIFA1, BPIFA2, BPIFB1, BPIFB2, BPIFB3, BPIFB4, BPIFB6, BPNT1, BPNT2, BPTF, BRAF, BRAP, BRAT1, BRCA1, BRCA2, BRCC3, BRD1, BRD10, BRD2, BRD3, BRD3OS, BRD4, BRD7, BRD8, BRD9,
BRDT, BRF1, BRF2, BRI3, BRI3BP, BRICD5, BRINP1, BRINP2, BRINP3, BRIP1, BRIX1, BRK1, BRME1, BRMS1, BRMS1L, BROX, BRPF1, BRPF3, BRSK1, BRSK2, BRWD1, BRWD3, BSCL2, BSDC1, BSG,
BSN, BSND, BST1, BST2, BSX, BTAF1, BTBD1, BTBD10, BTBD19, BTBD2, BTBD3, BTBD6, BTBD7, BTBD9, BTD, BTF3, BTF3L4, BTG1, BTG2, BTG3, BTG4, BTK, BTN1A1, BTN2A2, BTN3A1,
BTN3A2, BTNL2, BTNL8, BTNL9, BTRC, BUB1, BUB1B, BUB3, BUD13, BUD23, BYSL, BZW1, BZW2, C10orf105, C10orf120, C10orf143, C10orf53, C10orf67, C10orf71, C10orf90, C11orf21, C11orf24, C11orf52, C11orf65, C11orf68,
C11orf71, C11orf87, C11orf91, C11orf96, C11orf98, C12orf42, C12orf43, C12orf56, C12orf57, C12orf60, C12orf76, C14orf119, C14orf132, C14orf180, C14orf39, C14orf93, C15orf40, C15orf61, C15orf62, C16orf46, C16orf78, C16orf86, C16orf89, C16orf95, C17orf100,
C17orf107, C17orf113, C17orf58, C17orf67, C17orf75, C18orf21, C18orf32, C18orf54, C19orf12, C19orf25, C19orf33, C19orf38, C19orf44, C19orf47, C19orf48P, C19orf53, C19orf67, C19orf73, C19orf85, C1D, C1GALT1C1, C1orf105, C1orf122, C1orf159, C1orf167,
C1orf174, C1orf185, C1orf198, C1orf21, C1orf210, C1orf216, C1orf226, C1orf35, C1orf50, C1orf52, C1orf53, C1orf54, C1orf74, C1orf87, C1orf94, C1QA, C1QB, C1QC, C1QL1, C1QL2, C1QL3, C1QL4, C1QTNF1, C1QTNF12, C1QTNF2,
C1QTNF3, C1QTNF6, C1QTNF8, C1R, C1RL, C2, C20orf173, C20orf203, C20orf204, C20orf96, C21orf58, C21orf91, C22orf31, C22orf39, C22orf42, C22orf46P, C2CD2, C2CD2L, C2CD3, C2CD4C, C2CD4D, C2CD5, C2orf15, C2orf42, C2orf68,
C2orf69, C2orf72, C2orf76, C2orf81, C2orf92, C3, C3AR1, C3orf18, C3orf22, C3orf36, C3orf38, C3orf70, C3orf80, C3orf85, C3orf86P, C4BPA, C4BPB, C4orf33, C4orf36, C4orf46, C4orf50, C4orf51, C5, C5AR1, C5AR2,
C5orf15, C5orf22, C5orf24, C5orf34, C5orf47, C5orf52, C5orf63, C6, C6orf118, C6orf120, C6orf132, C6orf136, C6orf141, C6orf47, C6orf52, C6orf62, C6orf89, C7orf25, C7orf57, C8A, C8G, C8orf33, C8orf44, C8orf48, C8orf58,
C8orf74, C8orf76, C8orf82, C8orf88, C9, C9orf152, C9orf40, C9orf43, C9orf50, C9orf72, C9orf78, C9orf85, CA10, CA11, CA13, CA14, CA2, CA4, CA5A, CA5B, CA7, CA8, CA9, CAAP1, CAB39,
CAB39L, CABCOCO1, CABIN1, CABLES1, CABLES2, CABP1, CABP2, CABP7, CABYR, CACFD1, CACHD1, CACNA1A, CACNA1B, CACNA1C, CACNA1D, CACNA1E, CACNA1F, CACNA1G, CACNA1H, CACNA1I, CACNA1S, CACNA2D1, CACNA2D2, CACNA2D3, CACNA2D4,
CACNB1, CACNB2, CACNB3, CACNB4, CACNG2, CACNG3, CACNG4, CACNG5, CACNG6, CACNG7, CACNG8, CACTIN, CACUL1, CACYBP, CAD, CADM1, CADM2, CADM3, CADM4, CADPS2, CAGE1, CALB1, CALB2, CALCA, CALCOCO1,
CALCOCO2, CALCR, CALD1, CALHM2, CALHM5, CALM1, CALM2, CALM3, CALML3, CALML4, CALML5, CALN1, CALR, CALR3, CALU, CALY, CAMK1, CAMK1D, CAMK2A, CAMK2B, CAMK2D, CAMK2G, CAMK2N1, CAMK2N2, CAMK4,
CAMKK1, CAMKK2, CAMKMT, CAMKV, CAMLG, CAMP, CAMSAP1, CAMSAP2, CAMSAP3, CAMTA1, CAMTA2, CAND1, CAND2, CANT1, CANX, CAP1, CAP2, CAPG, CAPN1, CAPN10, CAPN11, CAPN12, CAPN13, CAPN14, CAPN15,
CAPN5, CAPN7, CAPN8, CAPN9, CAPNS1, CAPRIN1, CAPRIN2, CAPS2, CAPZA1, CAPZA2, CAPZB, CARD10, CARD11, CARD14, CARD19, CARD8, CARD9, CARF, CARHSP1, CARINH, CARM1, CARMIL1, CARMIL2, CARMIL3, CARNMT1,
CARNS1, CARS1, CARS2, CARTPT, CASC3, CASD1, CASK, CASKIN1, CASKIN2, CASP1, CASP10, CASP12, CASP14, CASP2, CASP3, CASP6, CASP7, CASP8, CASP9, CASQ2, CASS4, CAST, CASTOR1, CASTOR2, CASTOR3P,
CASZ1, CAT, CATSPER1, CATSPER3, CATSPER4, CATSPERB, CATSPERD, CATSPERG, CATSPERQ, CATSPERZ, CAV1, CAV2, CAV3, CAVIN1, CBARP, CBFA2T2, CBFA2T3, CBFB, CBL, CBLB, CBLC, CBLL1, CBLL2, CBLN1, CBLN3,
CBLN4, CBR1, CBR3, CBR4, CBS, CBX2, CBX3, CBX4, CBX5, CBX6, CBX7, CBX8, CBY1, CC2D1A, CC2D1B, CCAR1, CCAR2, CCBE1, CCDC102A, CCDC102B, CCDC106, CCDC107, CCDC112, CCDC116, CCDC117,
CCDC12, CCDC121, CCDC124, CCDC125, CCDC126, CCDC127, CCDC13, CCDC134, CCDC136, CCDC137, CCDC138, CCDC14, CCDC140, CCDC141, CCDC142, CCDC144A, CCDC146, CCDC148, CCDC149, CCDC15, CCDC150, CCDC152, CCDC154, CCDC157, CCDC159,
CCDC163, CCDC167, CCDC169, CCDC171, CCDC174, CCDC178, CCDC18, CCDC180, CCDC183, CCDC185, CCDC186, CCDC190, CCDC191, CCDC194, CCDC22, CCDC25, CCDC27, CCDC28A, CCDC28A-AS1, CCDC28B, CCDC3, CCDC30, CCDC33, CCDC34, CCDC38,
CCDC39, CCDC40, CCDC42, CCDC43, CCDC47, CCDC50, CCDC51, CCDC54, CCDC57, CCDC59, CCDC6, CCDC60, CCDC61, CCDC62, CCDC63, CCDC69, CCDC7, CCDC71, CCDC71L, CCDC74A, CCDC74B, CCDC77, CCDC78, CCDC8, CCDC80,
CCDC81, CCDC82, CCDC83, CCDC85A, CCDC85B, CCDC85C, CCDC86, CCDC88A, CCDC88B, CCDC88C, CCDC9, CCDC90B, CCDC91, CCDC92, CCDC93, CCDC97, CCER2, CCHCR1, CCIN, CCK, CCKAR, CCKBR, CCL15, CCL17, CCL19,
CCL2, CCL22, CCL25, CCL26, CCL27, CCL28, CCL3, CCL3L1, CCL5, CCL8, CCM2, CCM2L, CCN1, CCN3, CCN4, CCN5, CCNA1, CCNA2, CCNB1, CCNB2, CCNC, CCND1, CCND2, CCND3, CCNDBP1,
CCNE1, CCNE2, CCNF, CCNG1, CCNG2, CCNH, CCNI, CCNI2, CCNJ, CCNJL, CCNK, CCNL1, CCNL2, CCNO, CCNP, CCNQ, CCNT1, CCNT2, CCNY, CCNYL1, CCP110, CCR1, CCR10, CCR7, CCR9,
CCRL2, CCSAP, CCSER1, CCSER2, CCT2, CCT4, CCT5, CCT6A, CCT6B, CCT7, CCT8, CCZ1, CCZ1B, CD101, CD109, CD151, CD164, CD164L2, CD180, CD19, CD1C, CD1D, CD207, CD22, CD226,
CD24, CD244, CD247, CD248, CD274, CD276, CD28, CD2AP, CD2BP2, CD300A, CD300C, CD300E, CD300H, CD300LB, CD300LF, CD300LG, CD302, CD320, CD33, CD36, CD37, CD38, CD3D, CD3E, CD3G,
CD4, CD40, CD44, CD46, CD47, CD5, CD52, CD53, CD55, CD58, CD59, CD5L, CD6, CD63, CD68, CD69, CD7, CD70, CD72, CD74, CD79A, CD79B, CD81, CD82, CD83,
CD8A, CD9, CD93, CD99, CD99L2, CDADC1, CDAN1, CDC123, CDC14A, CDC14B, CDC16, CDC20, CDC20B, CDC23, CDC25A, CDC25B, CDC25C, CDC26, CDC27, CDC34, CDC37, CDC37L1, CDC40, CDC42, CDC42BPA,
CDC42BPB, CDC42BPG, CDC42EP1, CDC42EP2, CDC42EP3, CDC42EP4, CDC42EP5, CDC42SE1, CDC42SE2, CDC45, CDC50A, CDC50B, CDC5L, CDC6, CDC7, CDC73, CDCA2, CDCA3, CDCA4, CDCA5, CDCA7, CDCA7L, CDCP1, CDCP2, CDH1,
CDH10, CDH11, CDH12, CDH13, CDH15, CDH16, CDH17, CDH18, CDH2, CDH20, CDH22, CDH23, CDH24, CDH26, CDH3, CDH4, CDH5, CDH6, CDH7, CDH8, CDH9, CDHR1, CDHR2, CDHR3, CDHR5,
CDIN1, CDIP1, CDIPT, CDK1, CDK10, CDK11A, CDK11B, CDK12, CDK13, CDK14, CDK15, CDK16, CDK17, CDK18, CDK19, CDK2, CDK20, CDK2AP1, CDK4, CDK5, CDK5R1, CDK5RAP1, CDK5RAP2, CDK5RAP3, CDK6,
CDK7, CDK9, CDKAL1, CDKL1, CDKL3, CDKL4, CDKN1A, CDKN1B, CDKN1C, CDKN2A, CDKN2AIP, CDKN2C, CDKN2D, CDKN3, CDNF, CDON, CDPF1, CDR2, CDRT4, CDS1, CDS2, CDT1, CDV3, CDX1, CDX2,
CDYL, CDYL2, CEACAM1, CEACAM16, CEACAM21, CEACAM4, CEACAM5, CEACAM6, CEACAM7, CEBPA, CEBPB, CEBPG, CEBPZ, CEBPZOS, CECR2, CEL, CELA2A, CELA3A, CELF1, CELF2, CELF3, CELF4, CELF5, CELF6, CELSR1,
CELSR2, CELSR3, CEMIP, CEMIP2, CEMP1, CENATAC, CEND1, CENPA, CENPB, CENPBD1P, CENPC, CENPE, CENPF, CENPH, CENPI, CENPL, CENPM, CENPN, CENPO, CENPP, CENPQ, CENPS, CENPS-CORT, CENPT, CENPU,
CENPV, CENPW, CENPX, CEP104, CEP112, CEP120, CEP126, CEP131, CEP135, CEP152, CEP164, CEP170, CEP170B, CEP19, CEP192, CEP20, CEP250, CEP290, CEP295, CEP350, CEP41, CEP43, CEP57, CEP57L1, CEP63,
CEP68, CEP70, CEP72, CEP78, CEP83, CEP85, CEP85L, CEP89, CEP95, CEPT1, CERCAM, CERK, CERKL, CERS1, CERS2, CERS4, CERS5, CERS6, CERT1, CES1, CES2, CES3, CES4A, CES5A, CETN1,
CETN2, CETN3, CETP, CFAP100, CFAP119, CFAP144, CFAP161, CFAP184, CFAP20, CFAP20DC, CFAP221, CFAP251, CFAP263, CFAP276, CFAP298, CFAP298-TCP10L, CFAP299, CFAP300, CFAP36, CFAP410, CFAP418, CFAP43, CFAP45, CFAP46, CFAP52,
CFAP53, CFAP54, CFAP57, CFAP58, CFAP61, CFAP65, CFAP68, CFAP69, CFAP70, CFAP73, CFAP74, CFAP77, CFAP90, CFAP92, CFAP96, CFAP97, CFAP97D1, CFAP99, CFB, CFD, CFDP1, CFH, CFHR2, CFHR5, CFI,
CFL1, CFL2, CFLAR, CFP, CGB2, CGB7, CGGBP1, CGN, CGNL1, CGREF1, CGRRF1, CHAC1, CHAC2, CHAD, CHADL, CHAF1A, CHAF1B, CHAMP1, CHAT, CHCHD1, CHCHD10, CHCHD2, CHCHD3, CHCHD4, CHCHD5,
CHCHD6, CHCHD7, CHCT1, CHD1, CHD1L, CHD2, CHD3, CHD4, CHD5, CHD6, CHD7, CHD8, CHD9, CHDH, CHEK1, CHEK2, CHERP, CHFR, CHGA, CHGB, CHI3L1, CHI3L2, CHIA, CHIC1, CHIC2,
CHID1, CHIT1, CHKA, CHKB, CHKB-CPT1B, CHL1, CHLSN, CHML, CHMP1A, CHMP1B, CHMP2A, CHMP2B, CHMP3, CHMP4A, CHMP4B, CHMP5, CHMP6, CHMP7, CHN1, CHN2, CHODL, CHP1, CHPF, CHPF2, CHPT1,
CHRAC1, CHRD, CHRDL1, CHRDL2, CHRM1, CHRM2, CHRM3, CHRM4, CHRNA1, CHRNA10, CHRNA4, CHRNA7, CHRNA9, CHRNB1, CHRNB2, CHRNB3, CHRNB4, CHRND, CHRNE, CHRNG, CHST1, CHST10, CHST11, CHST12, CHST13,
CHST14, CHST15, CHST2, CHST3, CHST4, CHST5, CHST6, CHST7, CHST8, CHST9, CHSY1, CHSY3, CHTF18, CHTF8, CHTOP, CHUK, CHURC1, CHURC1-FNTB, CIAO1, CIAO2A, CIAO2B, CIAO3, CIAPIN1, CIART, CIB1,
CIB2, CIB3, CIB4, CIBAR1, CIBAR2, CIC, CIDEA, CIDEC, CIITA, CILP, CILP2, CIMAP1A, CIMAP1B, CIMAP1D, CIMAP2, CIMIP1, CIMIP2B, CIMIP2C, CIMIP5, CIMIP6, CINP, CIP2A, CIPC, CIRBP, CIROZ,
CIRSR, CISD1, CISD2, CISD3, CISH, CIT, CITED1, CITED2, CITED4, CIZ1, CKAP2, CKAP2L, CKAP4, CKAP5, CKB, CKLF, CKLF-CMTM1, CKMT2, CKS1B, CKS2, CLASP1, CLASP2, CLASRP, CLBA1, CLCA4,
CLCC1, CLCF1, CLCN1, CLCN2, CLCN3, CLCN6, CLCN7, CLCNKA, CLCNKB, CLDN1, CLDN10, CLDN11, CLDN12, CLDN14, CLDN15, CLDN16, CLDN17, CLDN19, CLDN2, CLDN23, CLDN3, CLDN4, CLDN5, CLDN6, CLDN7,
CLDN9, CLDND1, CLDND2, CLEC10A, CLEC11A, CLEC16A, CLEC17A, CLEC19A, CLEC1A, CLEC20A, CLEC2B, CLEC2L, CLEC3A, CLEC3B, CLEC4C, CLEC4E, CLEC4F, CLGN, CLHC1, CLIC1, CLIC2, CLIC3, CLIC4, CLIC5, CLIC6,
CLINT1, CLIP1, CLIP2, CLIP3, CLIP4, CLK1, CLK2, CLK3, CLK4, CLLU1-AS1, CLMB, CLMN, CLMP, CLN3, CLN6, CLN8, CLNK, CLNS1A, CLOCK, CLP1, CLPB, CLPP, CLPS, CLPSL1, CLPSL2,
CLPTM1, CLPTM1L, CLPX, CLSPN, CLSTN1, CLSTN3, CLTB, CLTC, CLTCL1, CLU, CLUH, CLUL1, CLVS1, CLXN, CLYBL, CMAS, CMBL, CMC1, CMC2, CMC4, CMIP, CMKLR1, CMPK2, CMSS1, CMTM1,
CMTM2, CMTM3, CMTM4, CMTM5, CMTM6, CMTM7, CMTR1, CMTR2, CMYA5, CNBD1, CNBD2, CNBP, CNDP1, CNDP2, CNEP1R1, CNFN, CNGA1, CNGA2, CNGA3, CNGA4, CNGB1, CNGB3, CNIH1, CNIH2, CNIH3,
CNIH4, CNKSR1, CNKSR2, CNKSR3, CNN2, CNN3, CNNM1, CNNM2, CNNM3, CNNM4, CNOT1, CNOT10, CNOT11, CNOT12, CNOT2, CNOT3, CNOT4, CNOT6, CNOT6L, CNOT7, CNOT8, CNOT9, CNP, CNPPD1, CNPY1,
CNPY2, CNPY4, CNR1, CNR2, CNST, CNTFR, CNTN1, CNTN3, CNTN4, CNTN5, CNTN6, CNTNAP1, CNTNAP2, CNTNAP4, CNTNAP5, CNTRL, CNTROB, COA1, COA4, COA5, COA6, COA7, COA8, COASY, COBL,
COBLL1, COCH, COG1, COG2, COG3, COG4, COG5, COG6, COG7, COG8, COIL, COL11A1, COL11A2, COL12A1, COL13A1, COL14A1, COL15A1, COL16A1, COL17A1, COL18A1, COL19A1, COL1A1, COL20A1, COL21A1, COL22A1,
COL23A1, COL24A1, COL25A1, COL26A1, COL27A1, COL28A1, COL2A1, COL4A1, COL4A2, COL4A4, COL5A1, COL5A3, COL6A1, COL6A2, COL6A3, COL7A1, COL8A1, COL8A2, COL9A1, COL9A2, COL9A3, COLEC11, COLEC12, COLGALT1, COLGALT2,
COLQ, COMMD1, COMMD10, COMMD2, COMMD3, COMMD3-BMI1, COMMD4, COMMD5, COMMD6, COMMD7, COMMD8, COMMD9, COMP, COMT, COMTD1, COP1, COPA, COPB1, COPB2, COPE, COPG1, COPG2, COPRS, COPS2, COPS3,
COPS4, COPS5, COPS6, COPS7A, COPS7B, COPS8, COPS9, COPZ1, COPZ2, COQ10A, COQ10B, COQ2, COQ4, COQ5, COQ6, COQ7, COQ8A, COQ8B, COQ9, CORIN, CORO1A, CORO1B, CORO1C, CORO2A, CORO2B,
CORO6, CORO7, CORO7-PAM16, COTL1, COX10, COX11, COX14, COX15, COX16, COX17, COX19, COX20, COX4I1, COX4I2, COX5A, COX5B, COX6A1, COX6A2, COX6B2, COX6C, COX7A1, COX7A2, COX7A2L, COX7B, COX7B2,
COX7C, COX8A, COXFA4, COXFA4L2, COXFA4L3, CP, CPA1, CPA4, CPA5, CPAMD8, CPAP, CPB2, CPD, CPEB1, CPEB2, CPEB3, CPEB4, CPED1, CPLANE1, CPLANE2, CPLX1, CPLX2, CPLX3, CPM, CPN2,
CPNE1, CPNE2, CPNE3, CPNE4, CPNE5, CPNE6, CPNE7, CPNE8, CPNE9, CPO, CPOX, CPPED1, CPS1, CPSF1, CPSF2, CPSF3, CPSF4, CPSF4L, CPSF6, CPSF7, CPT1A, CPT1B, CPT1C, CPT2, CPTP,
CPXCR1, CPXM2, CPZ, CR1, CR1L, CR2, CRABP2, CRACD, CRACDL, CRACR2A, CRACR2B, CRADD, CRAMP1, CRAT, CRB2, CRB3, CRBN, CRCP, CREB1, CREB3, CREB3L1, CREB3L2, CREB3L3, CREB3L4, CREB5,
CREBBP, CREBL2, CREBRF, CREBZF, CREG1, CRELD1, CRELD2, CREM, CRH, CRHR1, CRHR2, CRIM1, CRIP1, CRIP2, CRIP3, CRIPAK, CRIPT, CRISPLD2, CRK, CRKL, CRLF1, CRLF3, CRLS1, CRMP1, CRNKL1,
CRNN, CROCC, CROT, CRP, CRPPA, CRTAC1, CRTAM, CRTC1, CRTC2, CRTC3, CRX, CRY1, CRY2, CRYAA, CRYAB, CRYBA1, CRYBA2, CRYBB1, CRYBB2, CRYBG1, CRYBG2, CRYBG3, CRYGN, CRYL1, CRYM,
CRYZ, CRYZL1, CS, CSAD, CSAG1, CSDC2, CSDE1, CSE1L, CSF1, CSF1R, CSF2, CSF2RB, CSF3, CSF3R, CSGALNACT1, CSGALNACT2, CSH1, CSH2, CSK, CSKMT, CSMD1, CSMD2, CSMD3, CSNK1A1, CSNK1D,
CSNK1E, CSNK1G1, CSNK1G2, CSNK1G3, CSNK2A1, CSNK2A2, CSNK2B, CSPG4, CSPG5, CSPP1, CSRNP1, CSRNP2, CSRNP3, CSRP1, CSRP2, CST3, CST6, CST7, CST9, CST9L, CSTB, CSTF1, CSTF2, CSTF2T, CSTF3,
CSTPP1, CT55, CT62, CTAG2, CTAGE1, CTBP1, CTBP2, CTBS, CTC1, CTCF, CTCFL, CTDNEP1, CTDP1, CTDSP1, CTDSP2, CTDSPL, CTDSPL2, CTF1, CTH, CTHRC1, CTIF, CTLA4, CTNNA1, CTNNA2, CTNNA3

Transcription factor: EGR1 (early growth response 1)
